mitochondrial complex III deficiency nuclear type 1
Xenopus tropicalis, Alliance of Genome Resources disease annotations

A mitochondrial complex III deficiency characterized by onset at birth of lactic acidosis, hypotonia, hypoglycemia, failure to thrive, encephalopathy, and delayed psychomotor development and that has material basis in homozygous or compound heterozygous mutation in the nuclear-encoded BCS1L gene on chromosome 2q35.

Identifier: DOID:0080111
Synonyms: MC3DN1
Parent terms: is a mitochondrial complex III deficiency
Evidence codes: IEA electronic annotation

Associated genes (1):
- bcs1l (BCS1 homolog, ubiquinol-cytochrome c reductase complex chaperone): implicated via orthology, IEA based on BCS1 (Sce), BCS1L (Hsa), Bcs1 (Dme), Bcs1l (Mmu)
